Curated Gene Ontology annotations of one organism
Evidence codes: ISS sequence or structural similarity

host cell cytoplasm (cellular component, GO:0030430)
- PA (Protein PA-X): located in, ISS

host cell nucleus (cellular component, GO:0042025)
- PA: located in, ISS

Organism: Influenza A virus (A/equine/Tennessee/5/1986(H3N8))
